Organism: Homo sapiens
Source: Enrichr library Rare Diseases GeneRIF Gene Lists
Set type: genes associated with a disease
Resource: https://www.ncbi.nlm.nih.gov/gene/about-generif

Genes (13):
CDKN2B, FTO, PTPN11, CDKAL1, TCF7L2, COL10A1, HHEX, SLC30A8, CTNNB1, EXT1, IGF2BP2, EXT2, EXTL2

Gene set: Exostoses multiple type 2
